Set: mitosis variant WBPhenotype:0001743
Species: Caenorhabditis elegans
Database: WormEnrichr library Phenotypes WormBase 2018
Set type: genes associated with a phenotype

Genes (51):
- air-2 (Aurora/IPL1-related protein kinase 2)
- atn-1 (Alpha-actinin, sarcomeric)
- bub-3 (Mitotic checkpoint protein bub-3)
- C33D9.13 (uncharacterized protein)
- C33G8.2 (Cylicin-2)
- cdc-48.3 (ATPase family protein 2 homolog)
- cdk-1 (Cyclin-dependent kinase 1)
- cdk-4 (Cyclin-dependent kinase 4 homolog)
- cki-2 (Cyclin-dependent kinase inhibitor domain-containing protein)
- cks-1 (Cyclin-dependent kinases regulatory subunit)
- cls-1 (Protein CLASP-1)
- cls-2 (Protein CLASP-2;TOG domain-containing protein)
- cls-3 (Protein CLASP-3)
- cpn-1 (Calponin-homology (CH) domain-containing protein)
- cul-1 (Cullin-1)
- dnc-1 (Dynactin subunit 1;Dynein associated protein domain-containing protein)
- dnc-2 (putative dynactin subunit 2)
- ecps-1 (Proteasome component Ecm29 N-terminal domain-containing protein)
- emb-15
- emb-21
- emb-27 (Cell division cycle protein 16 homolog)
- emb-34
- fzr-1 (Fizzy-related protein homolog)
- gck-1 (Germinal center kinase 1;non-specific serine/threonine protein kinase)
- goa-1 (Guanine nucleotide-binding protein G(o) subunit alpha)
- gsp-2 (Serine/threonine-protein phosphatase PP1-beta)
- klp-12 (Kinesin-like protein klp-12)
- klp-19 (Kinesin-like protein klp-19)
- klp-3 (Kinesin-like protein;Kinesin-like protein klp-3)
- klp-7 (Kinesin-like protein)
- lmn-1 (Lamin-1)
- mei-1 (Meiotic spindle formation protein mei-1)
- paa-1 (putative serine/threonine-protein phosphatase PP2A regulatory subunit)
- phg-1 (Growth arrest-specific protein 1 homolog)
- plk-1 (Serine/threonine-protein kinase plk-1)
- pph-6 (Serine/threonine-protein phosphatase 6 catalytic subunit)
- R13D7.5 (pseudo)
- rig-4 (Protein sidekick homolog)
- spc-1 (Spectrin alpha chain)
- srt-60 (pseudo)
- swsn-6 (Actin-related protein 4)
- T12A7.7 (pseudo)
- tba-2 (Tubulin alpha-2 chain)
- tbb-1 (Tubulin beta chain)
- tbb-4 (Tubulin beta-4 chain)
- tbg-1 (Tubulin gamma chain)
- tor-2 (Torsin)
- unc-43 (Calcium/calmodulin-dependent protein kinase II association-domain domain-containing protein;Calcium/calmodulin-dependent protein kinase type II)
- unc-59 (Septin)
- Y45F3A.6 (pseudo)
- Y71G12B.27 (Cyclin-dependent kinases regulatory subunit)
